Organism: Homo sapiens
Source: GenCC gene-disease validity submissions

Genes (1):
- FGF13 (fibroblast growth factor 13): moderate (x-linked, Ambry Genetics); strong (x-linked, Labcorp Genetics (formerly Invitae)) PMID:23373430 PMID:23603273; limited (x-linked, G2P) PMID:33245860 PMID:34871784; strong (x-linked, PanelApp Australia) PMID:33245860

Disease: developmental and epileptic encephalopathy, 90
Identifier: MONDO:0025353
